Relations of Homo sapiens UBR1 in MSigDB transcription factor motif sets, through Pathway Commons

UBR1 has its expression controlled by ELK1; FOXF2; FOXI1; FOXJ1; FOXJ2; FOXL1; HNF1A; HOXA9; MEIS1; NFE2L1; NR3C1; STAT1; STAT3; STAT5A; STAT5B.